ZNF3 (zinc finger protein 3)
Homo sapiens, ChEA3 tissue library, hematopoietic

Content: genes co-expressed with the factor in samples of this tissue

Co-expressed genes (300):
FGF14 TREH ATP5F1AP2 HSPB2-C11orf52 IGFBP7 CRYAB GRIN3B PCSK7 DDTL RP11-468E2.2 CASKIN1 ADIRF CTC-260F20.3 MYL9 HPCA RNASEK-C17orf49 CTD-2207O23.10 LRRC69 ATP6V1C2 PPIC AC007064.22 FLG NNMT RPL17-C18orf32 LUM
DSTN DCN C11orf96 HOXC9 KRTAP1-5 CIMIP2B CIMIP2A AC007192.4 FGF7 SNX22 ATAD3C CNNM2 LSMEM2 PRSS23 ANKRD1 PDLIM4 C5orf46 CADM1 IRX2-DT CTHRC1 FGF23 PHLDA2 LIMS2 NEUROD1 IFITM10
RPL36A-HNRNPH2 EIF5AL1 GRIP2 UBXN11 AGBL5 CCN1 COL1A1 MAFF SH2D7 C11orf87 CATSPERH TRNP1 KCNK15 KRTAP1-1 CDC42EP5 SPARC HOXD8 LDLRAD2 NUPR1 CCDC74BP1 CTD-2535P7.2 MFAP5 SERTAD4 RPS6KA6 FHL2
PENK PRR23A MRNIP ITGA11 RBP4 ACAN FSCN3 FOXD1 FZD8 POLR2L RPL31P11 SIX2 FTH1 S100A13 IER5L EXT1 NTM AL928654.7 NEDD4L PHLDA3 CSTB KCNJ2 PLTP RPLP0P2 SPAG8
SULF1 IRF2BPL LARP6 SIX1 C1R FOXS1 RPS27L PRICKLE4 TOMM7 UBE2V1P10 CBARP MMACHC PARVA TAF10 CALD1 CABP7 ANKRD19P NACA4P EFEMP1 LURAP1L GPX8 TPM2 ZNF302 PHKG1 FUZ
PABPC5 HOXC11 PAQR7 CYB5R3 ITGB5 IL26 NENF FST HOXC10 RP11-864N7.2 ANXA2 LPAR4 RP11-691N7.6 OR6C71P CAVIN3 PLAC9 RP11-476I15.6 CA12 EN1 MSR1 RP11-91K8.2 RP11-38O23.4 LMCD1 EFEMP2 PRRX2
CCN5 HRCT1 KRTAP25-1 BAG2 LMOD1 PPT2-EGFL8 FNDC4 KCNJ15 RP11-134F2.7 GPR62 SAMD11 CDKN2B INO80B-WBP1 EPB41L1 PCDH18 LCMT2 ZNF90 H1-9P MRGPRF SHISA4 CLDN11 SDC2 THY1 SFRP4 GLRB
MOCS1 KRT34 EXTL1 LOX EMILIN3 CDKN2A CAPN12 IGFBP5 COPZ2 GS1-393G12.13 GATC TWIST2 GADD45GIP1 TAFA5 CAV2 PERP BAIAP3 RP11-756G12.1 AMIGO2 OR7E16P INHBA TUSC3 CHRNE BRF2 SORBS3
ENAH LMO7 DNLZ PPP1R3C SAP18P3 C1QTNF5 IRX5 OPCML SELENOM PCGF2 NALF1 PERM1 CCDC80 ADAMTS5 EVA1A KRTAP4-2 GATA6 CXCL14 NPC2 CRCT1 RPSAP48 LCE1C NQO1 ARSJ ALG1L7P
CRIP2 SGCB IGFBP6 BRI3 CD63 NGRN POSTN DIP2C METRN RP11-81A22.5 CCDC92 SPRTN MMP24OS RP11-293K19.1 RTL8B FSTL1 RP11-815I9.5 CLVS1 CTD-2555K7.3 TMEM158 LENG1 NKX6-2 NOTCH3 C12orf75 SNX7
GS1-124K5.8 GTF2H5 METRNL SLC25A4 SLC25A52 ELN GAS1 SLC7A10 MXRA7 GBP1P1 PGRMC2 OLFML1 ANTXR1 UQCR11 TMEM54 OLFML3 CD59 CLMP DDX43P1 NEXN MRPL50P1 THBS2 SLITRK4 RPL37A CCN2
EME1 MYOZ2 DDR2 KRT84 WWTR1 RPS26 CDH11 BDNF FN1 DAQB-143M3.10 HSPB8 GMFB STC2 DKK3 HEPACAM SGCD NTF3 MMP24 COL1A2 ARLN KIAA0319L CTSK KBTBD4 PALLD GGCX
